Factor: Fosl1 (fos-like antigen 1)
Organism: Mus musculus
Source: ChIP-Atlas target genes
Method: ChIP-seq peaks within 1 kb of the transcription start site, averaged over public experiments; at most 1,000 genes are listed

Genes ranked by mean peak score (1000):
Sun1, Nacc2, Sfxn3, Kdm3a, Spag9, Gid8, Dido1, S100a3, Myo10, Arhgap28, Esrra, Emp3, Nt5c3, Cfh, Liph, Akap19, Slc39a14, Lmna, Slc25a45, Nedd4l, Dpy19l4, Etv5, Egln2, Vim, Tax1bp3,
Emc6, Plppr2, Fam107b, Stk38, Kctd9, Cdca2, Tnfaip3, Gstt3, Slco5a1, Abcb8, Otud7b, Dhrs9, Fam227a, Cby1, Trib1, Ppp3r2, Tacc2, Dynlt2a2, Dynlt2a3, Gcnt2, Prune1, Mindy1, Cd109, Cyfip1, Ly6a,
Adamtsl4, Lrpap1, Emp1, Tcte3, Cobl, Acot9, Ermardl1, Zfp493, Nt5dc3, Acad9, Ifi204, Wdfy2, Ermardl2, Kbtbd7, Uba3, Clu, Ifrd1, Polr2a, Prickle2, Cryba2, G2e3, Mtfr1, Rtn4, Opa3, Fundc1,
Itsn1, Cryzl1, Rras, Meikin, Acot7, Stk40, Nme1, Ublcp1, Mideas, Ippk, Phlpp1, Ermard, Dclk1, Tmc6, Cxcl14, Nek6, Ugt1a6a, Plec, Mroh6, Rcan1, Prrc2a, Rbpj, Mndal, Tuba1c, Fbxo47,
Zfp428, Slc35e4, Ndufa5, Asb15, Ist1, Ly6c1, Pou6f1, Tmbim1, Fez1, Mpp4, Pipox, Slc12a2, Apol7a, Fbxo4, Trpm3, Rbm25, Fgd4, Adap1, Ptpre, Cables2, Srsf2, Gm14137, Actn4, Rnf39, Apod,
Serpinb8, Vgll3, Rin1, Mad1l1, Ifi203, Prkag3, Myo1h, Zfp148, Tpm2, Filip1, Ttc39a, Kctd12, Klra2, Camkk2, H2bc14, Cav2, Rgs2, H2ac19, H2ac18, Thbs2, Pdzd9, Atp12a, Lsp1, Srxn1, Crlf2,
C1ra, Coq10b, Creb5, Mmp17, Tnpo1, Nfe2l1, Zfp879, Kcnk7, S100a6, Cops3, Srm, Aox1, Hdac7, 2300002M23Rik, Gm4861, Cpsf4l, Ugt1a6b, Ptp4a1, Ablim1, Rhoq, Tnfrsf12a, Tmem220, Aig1, Sbno2, Lgals3,
Zswim1, Cyld, Slc25a24, Diaph1, Lrrc8b, Cxadr, Cox8c, Mat2a, Fah, Pwp1, Ugdh, Jag1, Gadd45a, Dnajc21, Evi5, Mast2, Gadd45g, Fbxl3, Prss23, Gpat3, Thbs1, Krt80, Diaph3, Rnf13, Atf7ip,
Camta1, Sspn, Man1c1, Sertad2, Prickle1, Ubb, Kcnab3, Il6, Tmem184b, Tnfaip6, Magi1, Kifc3, Mex3a, Nars1, Gtpbp1, S100a10, Triobp, Ets1, Cmklr2, Acta2, Mylk3, Abhd1, Pank4, Tmem53, S100a4,
Armh1, Nr1d1, Fosl2, Zfp248, Ccdc80, Pvr, Ubxn4, Cd55, Wasf2, Itgb1, Cblb, Map4k4, Pcnx4, Tmem219, Pcgf5, Krtap4-25, Stk33, Upp1, Vstm5, Gm829, Cpa4, Osbpl9, Ppp1r13l, Polr1g, Notch1,
Vat1, Sgms1, Micall2, Mfsd11, Psat1, Rangap1, Palld, Jund, Arhgef25, Snx27, Cyp1b1, Runx1, 1110002E22Rik, Tpbg, Pccb, Ddit3, Eif4e, Xkr5, Tnrc6b, Coa3, Clcn3, Slc18b1, Chac1, Lactb2, Mbnl2,
Snx7, Sh3bp4, Rock2, Krtap2-4, Tmem65, Il1rn, Rc3h1, Spry4, Sacs, Clec2g, A930018P22Rik, Adnp, Rnf169, Ap2a2, Lrrc10b, Cavin3, Prx, Lyrm7, Praf2, Dhx33, Shld2, Glud1, Stmp1, Tfap4, Pcmtd2,
Zkscan1, Btbd7, Rif1, Rictor, Otos, Zfp91, Lpxn, Plekhg2, Scfd1, Smim14, Atp6v0c, Cd63, Tfdp1, Sap30bp, Recql5, Cmpk1, Cntd1, Nrarp, Nras, Kcnd3, Hes6, Dync1i2, Tbc1d15, Lrp8, Nfix,
Pla2g2e, Gjb4, Rapgef3, Egr2, Wsb1, Lmbrd1, Card10, Ehbp1, Sprr1a, Ppm1b, Mdc1, Zfp64, Tatdn1, Ndufb9, Apol9a, Dram2, Cept1, Zfp984, H2aj, Ascl3, Usp38, Trpm8, Bst2, Hrh1, Cytip,
Cald1, Fstl1, Pdcd6ip, Gpx1, Loxl4, Arhgap18, Ubald1, Kctd18, Gtpbp8, Socs5, Krt13, Ppp1r21, Aebp2, Pim1, Ptpn14, Txnl1, Phldb1, Phc1, Avpi1, Tgfbr2, Cast, Iqcn, Cfap126, Mbtps2, Echdc3,
Garin5a, Emc10, 2200002D01Rik, Krt8, BC049762, Tubb6, Col25a1, Ankub1, Eif4b, Wwtr1, Ikbkg, Scel, Leng8, Krtap9-21, Dynlt1b, Ric8b, Anxa2, Urgcp, Lrrtm3, Tspan4, Eif3e, Ezr, Anxa7, Tek, Krtap1-5,
Sucnr1, Eef2k, Brd2, Eef1a1, Tmem259, Plin4, Apol9b, Rassf7, Tmem43, Chchd4, Glt8d2, Shb, Ticam1, Srebf2, Coq8b, Trex1, Eif3j2, Eif3j1, Cacul1, H3f3b, Gm10509, Dtnb, Crtc3, Ttc16, Ptrh1,
Gemin7, Zfp219, Tbc1d2, Gadd45b, Ldb1, Hmces, Ahnak2, Lrp1, Ddx59, Chd9, Cdh10, Zfp512, Oasl1, Nrf1, Rrp9, Parp3, Rab27b, Vtcn1, Tet3, Sgms2, Syt12, Esd, Agpat4, Radil, Cbx5,
Slc12a6, Cd151, Akap7, Epb41l1, Il4ra, Add3, Smim3, Smg5, Vwa5a, Fcgr4, Dnajc5b, Spink13, Stmn2, Med15, Gigyf2, Abcb6, Clcf1, Chka, Fas, Zfp948, Cnksr1, Slc66a3, Epha1, Rmc1, Ascc3,
Jmjd1c, Asic5, Mapre2, Sorbs3, Ifi211, Fbln5, Cln5, Blcap, Klhl21, Ifitm2, Mat2b, Arhgap23, Cdkn2d, F2, Set, Scaf1, Col1a1, Slc9a9, Odad4, Capg, Trim2, Opn3, Matcap1, Klf9, Gbp2,
Bcl11a, Mtx1, Stox2, Rbm14, Gm21992, Enthd1, Cops8, Dapk3, Ccn3, Bach1, Ercc2, Sars2, Mrps12, Cavin4, Srp19, Arb2a, Ccdc186, Polq, Utp11, Fblim1, Nup35, Wdr45, Flvcr2, Arhgef33, Uckl1,
Sertad4, Wdr36, Trip4, C1rb, Fgl2, Dcaf12, Ago2, Qtman, Mtmr4, Spg11, Ap4e1, Stx11, Ercc1, Sbds, Tnc, Vps4b, Lipg, Amer1, Trim27, Vdac1, Fosl1, Pmp22, Shc3, Dusp6, Faf1,
Sptan1, Fam168a, Ocel1, Myl12a, Hspa2, Ltbp1, Pde4b, Slc60a2b, Rps19, Klhl9, Hnrnpa1, Ankmy1, Septin8, Sfr1, Cpeb3, Rps6ka4, Ankrd40, Fbxo15, Alg8, Armcx1, Tagln2, Golim4, Osbpl2, Ifi35, Elmod2,
Thbs3, Katnal1, Dhx32, Atg5, Tyw1, Ca13, Gatd3a, Tspan14, Itprip, Maff, Ccnl1, Abtb3, Ctnnal1, P2rx7, Dpysl3, Gtf2a1, Tep1, Asmt, Spire2, Arhgdib, Pnpla8, Riok2, Tpd52l2, Tle4, Mcfd2,
C1qtnf1, Tpp2, Apob, Il33, Bbs12, Ssc5d, Ammecr1l, Lox, Leng9, Acadvl, Eps8, Pramel12, Dhx16, Baalc, Gsto1, Slc25a21, Tfe3, Shisa5, Edrf1, Fam186a, Atosb, Sgcd, Thra, Osbpl3, BC029722,
Csnk1g1, Aftph, Nudt1, Ndrg1, Flt3, Edn1, Cyb5r3, Wwc2, Slc25a23, Xaf1, D2hgdh, Pafah1b2, Trp53inp2, Cdc14b, Cic, Bbs5, Tex264, Asxl3, Aplp2, Itgb7, Gtf3c6, Osmr, Cltc, Ppfibp2, Klhl33,
Perp, Mrtfa, Vapa, Lamb2, Slc25a1, Mab21l3, Ctdsp1, Sytl2, Rlim, Pcyt1a, Sult2b1, Tmem39a, Tcf12, Qrfp, Capns1, Gtpbp2, Slc1a5, Rwdd2a, Pgm3, Map9, Ptger1, Irx2, Atf3, Homer2, Srebf1,
Eif2ak1, Nr4a2, Myl6b, Serinc1, Irs2, Cetn4, Zdhhc12, Fam110a, Azin1, Mrln, Zfp367, Cyb5r1, Calhm5, Zyx, Rab5a, Atf4, Prr12, Prdx1, Kmt2a, Daam1, Zfand5, Anapc15, Zar1, Mthfsl, Denr,
Vit, Zfp747, Birc6, Lefty1, Myorg, Ppp1r11, Pomp, Prnp, Prn, Tut1, Akirin1, Inpp5a, Sertad1, Smarca2, Poldip3, Usp43, Irak2, Arl14ep, Sdcbp, Rel, Cd44, Tnfsf4, Xtbd1, Lrif1, Lgals8,
Septin7, Zeb2, Gpd2, Commd4, Wdr43, Il1r1, Zfp568, Zfp263, Hmgn1, Osgin1, Nyap1, Micu1, Sprr3, Zfp958, Sfrp1, Sox6, Ip6k2, Rsrc2, Kntc1, Ssh2, Ell, Cmtm3, Cavin2, Prss22, Rab3gap2,
Zscan21, P2rx5, H4c14, Zfp93, Slc1a4, Pgk1, Frat2, Hdac9, Ctps1, Acaca, Katnbl1, Sorbs1, Slc4a11, Mxd4, Arnt, Arl4a, Plekhh2, Ints6, Nnt, Xpot, Deptor, Slco1a6, Vdr, Dtx4, Eml1,
Ank3, Txnrd1, Pacsin2, Smad4, B230219D22Rik, Atf6, Aacs, Fam174c, Slc39a1, Sumf2, Qars1, C2, Papss1, Ankrd39, Thbd, Asap1, Fam171a1, Dnmt1, Zc2hc1a, Trim16, Fam180a, Slc3a2, Fancc, Usp31, Lims1,
Gnpda1, Cftr, Acp6, Tmem40, Hoxa10, Megf9, Ubd, Dnah6, Ramp3, Hnrnpd, Klf4, Ccdc9, Sgk1, Prkn, Pacrg, Ubtd1, Mms19, Mgat1, Crem, Arid3a, Pak1ip1, Hexim2, Eif5, Gsta3, Hmga1b,
Hmga1, Sde2, Arhgef10l, Aadac, Tvp23b, Naa80, Fam219a, Dnai1, Csrnp1, Mphosph10, Mcee, Dstn, Yap1, Maml3, Cdt1, Nrm, Lrrfip1, Lrrc61, Rad18, Pole2, Zkscan6, Pdcd7, Pbdc1, Lect2, Mterf1b,
H2ac25, Dmap1, Thoc1, Plscr3, Lipt2, Fstl3, Id1, Ttyh2, Plekhn1, Zfand2a, Pelp1, Fads3, Eif1, Gtf2i, Ptprn, Clcn5, Xpnpep3, St13, Asb1, Tmco4, Spata20, Unkl, Rusc2, Tmod3, Amotl2,
Pak3, Itgb8, Tomm20, Itpr3, Cd164, Nppb, Ctnna1, Gprc5a, Rab3a, Zfp954, Prr18, Chmp3, Rapgef1, Cela1, Zfp335, Dmp1, Wipf1, Lmntd1, Arap1, Mars1, Cp, Zfp516, Dpysl2, Tmf1, Heatr3,
Capn10, Xylt1, Faap20, Speg, Creb3l1, Rela, Gsta4, Maf, Lamc1, 2010003K11Rik, Galm, Utp25, Rab32, Ankrd1, Zbp1, Uba1, Pfkfb3, Paip2b, Hoxc8, Basp1, Arpc3, Slc6a9, Sars1, Rasgrp3, Clpp,
Kifbp, Fam111a, Plin3, Jhy, Ing3, Glg1, Dusp3, Erap1, Ttc39c, Srsf5, Hspb2, Gid4, Cryab, Cep120, Ppp1r15a, Plekha4, Txndc12, Tent5a, Ebna1bp2, Cfap57, Btf3l4, Hjurp, A730008H23Rik, Micall1, Bcl10,
Slc17a8, Ncaph, Igfbp6, Mterf1a, Cflar, Tmem160, Ssh1, Fzd10, Kcnip1, Smad2, F2r, Ahcyl1, Nuak1, Strip1, Plcxd3, Olr1, Lrrd1, Herpud2, Nfkbiz, Numbl, Ttc36, Lcorl, Casp12, Stat3, Plekhh3,
Slc7a6, H4f16, Atp1b2, Zfp809, H2bc4, H2ac6, Vegfd, Crebl2, Midn, Thnsl1, Enkur, Ampd3, Phf5a, Foxj3, Cavin1, Aco2, Zfp775, Nedd4, Cr1l, Arhgef28, Tln1, Creb3, Vps18, Plcd1, Dynlt4
